# negative regulation of locomotion (GO:0040013)

Organism: Caenorhabditis elegans
Source: WormEnrichr library Coexpression Predicted GO Biological Process 2018
Set type: genes predicted for the term from their co-expression with genes already linked to it

Genes (200):
cpna-4, unc-44, lgc-39, amt-3, egl-8, tag-180, ida-1, deb-1, ckr-2, mec-1, unc-36, gar-1, qui-1, zoo-1, npr-16, pag-3, lin-2, grk-2, snt-1, trp-2, dop-2, snt-4, gpcp-1, snt-3, rab-3,
gbb-1, dgk-1, unc-18, jac-1, nlg-1, dyn-1, gar-3, sem-4, ckk-1, sbt-1, kin-2, egl-21, lgc-56, abts-3, unc-70, sad-1, egl-10, zfh-2, nkb-1, klu-1, lin-14, cmk-1, unc-16, eat-4, cho-1,
twnk-1, aat-5, jph-1, plx-2, nep-2, unc-7, dyc-1, marc-5, mef-2, frm-3, acy-3, trk-1, lgc-46, unc-13, rbf-1, nlp-1, kcc-2, acy-1, npr-3, glc-3, F21D12.3, unc-77, saeg-1, slo-1, rimb-1,
dop-5, F10E7.9, ubc-21, tyra-3, unc-17, trp-1, pde-1, gpa-2, ncx-4, daf-5, unc-9, mec-4, syd-1, unc-79, camt-1, egl-19, unc-82, pck-1, klu-2, twk-39, unc-58, dop-1, M03C11.1, pdfr-1, kin-29,
gpa-7, tbc-8, tmc-1, kin-1, tom-1, sol-1, unc-2, egl-30, avr-14, che-12, mca-3, mapk-15, zag-1, cccp-1, dop-6, hlh-30, mgl-3, cha-1, unc-53, cpna-5, unc-80, nca-2, lron-14, flp-1, gpa-3,
ceh-24, F54C9.7, dlk-1, cab-1, hif-1, clip-1, egl-2, hda-4, acy-2, lgc-58, unc-43, bug-1, unc-104, sta-1, ptp-3, glr-5, flp-9, unc-64, madd-4, flp-18, egl-3, unc-73, scd-2, gnrr-4, lgc-50,
cfi-1, dep-1, unc-10, tbc-16, ccb-1, unc-25, gar-2, olrn-1, daf-37, unc-49, syg-1, exc-7, plc-1, twk-7, ceh-18, cdka-1, feh-1, slo-2, rga-6, unc-41, tax-6, sng-1, unc-31, K09E9.4, cdk-14,
odr-3, unc-14, nlp-14, pde-6, pde-4, tpa-1, cal-4, pde-3, dop-3, ptl-1, glr-3, B0198.3, kcnl-2, aex-3, mgl-2, lad-2, ceh-14, jnk-1, atgp-1, twk-17, unc-103, ubc-17, pkc-1, gbb-2, aex-6
